# PURA (purine rich element binding protein A)

Organism: Homo sapiens
Source: ChEA3 tissue library, muscle
Content: genes co-expressed with the factor in samples of this tissue

Co-expressed genes (300):
PHC3 VPS13C ELK4 HOOK3 CRYBG3 TRIP11 ANKRD12 SENP6 CDC42BPA VCPIP1 NBEAL1 MKLN1 JMY BRWD1 MLH3 ZNF782 MAP3K2 ITPR2 USP34 GDAP2 ZNF573 N4BP2L2 ZNF148 ARFGEF1 CHD9
DMXL1 MBNL1 RNF180 ZBTB20 ATG2B ZNF248 SNX13 BLTP1 RALGAPA1 CPLANE1 BRD10 NFIA ASH1L LATS1 ANKRD36 FBXL4 MED13 CCDC66 APC ANKAR TAS2R30 FNIP1 ZNF407 GPATCH2L MBNL2
AKAP9 ERCC6L2 INO80D ZNF780B DST MYO9A MIGA1 RB1CC1 USP45 CACUL1 CREBRF VPS13A CEP350 WDR7 POLK NFIB APLF UBN2 LYST LNPEP LMBRD2 RNF169 RC3H1 BRAF DENND4C
ZBED6 MBD5 CENPC ZNF417 ZNF510 INVS ANKRD36C ATRX TAC4 PLEKHA3 SPG11 BIRC6 AC092881.1 KRIT1 CLOCK AFTPH KANSL1L TAS2R64P SCAF11 RRP8 ZNF587B MON2 CYP4V2 ZNF81 YTHDC2
FBXL20 ZNF484 CDK13 DIAPH2 PGGT1B ZBTB11 RUFY2 TRPM7 ROCK2 EEA1 BDP1 DENND4A AC069063.2 ARHGEF12 RICTOR ZNF33BP1 IGIP UBR2 ZNF577 NHLRC2 RBMS3 ZNF721 ZNF236 DDX6 RP11-578F21.1
ZFX SMAD4 ZNF652 KMT2C BAZ2B ZNF17 NPAT RBM41 UBR1 GOLGA4 VPS13D RP11-1023L17.1 SETD2 ATM UBR5 BCLAF3 PLEKHM3 CARF PTAR1 SLMAP ZNF264 ZNF507 ST7L XIAP TCP11L2
PHF3 ZNF800 TMEM14EP HCFC2 MAP4K3 ZFHX4 PIK3CA RP11-176H8.1 HYCC2 XRN1 IKZF2 RP11-274B21.1 ZBTB37 MORC3 ZNF398 ERBIN CPED1 PTPN14 PCNX1 SETX DPH6 ZNF460 ICE2 RP11-775J23.2 SMG1P1
AHI1 PDZD8 SYNE1 AC159540.14 DOP1A PUS10 CARINH PPP6R3 MDM4 RP11-454F8.2 DCUN1D1 THADA ATAD2B AGO3 ZNF280D ZNF808 ZNF528 MYCBP2 PIAS2 ZNF546 CLCC1 LIN7C ZNF790 ABCA6 ZNF451
KMT2E ZNF283 RIF1 SPAG9 ZNF33A LRP6 ATXN7 SLC30A4 HELZ ZNF441 BNIP2 TENT2 RAB11FIP1P1 LNPK ZNF594 CAMSAP2 AHCTF1 ICE1 HECTD1 SECISBP2L PIKFYVE PCMTD1 ZNF233 PCF11 CAPN7
ZNF44 SAMD8 RAD50 ATP8A2P2 STYX NEK1 RELCH NR3C1 PTPN4 AC026348.1 SPPL2A ZC3H6 CDKAL1 RSBN1L VTI1A ANKRD26 RANBP2 ACOX1 TAS2R31 FOXP2 LONP2 CACNA2D1 BICRAL USP15 ELF2
UBE2CP1 RP11-157K17.5 PHIP TOGARAM1 TOR1AIP2 ESCO1 FBXW7 CTD-2540L5.9 RP11-1264N5.1 USF3 DMD CCDC186 NCOA3 BLTP3B TRAPPC11 NFAT5 TAS2R13 ZNF644 KIAA0825 AC104058.1 PCM1 ANGEL2 ZNF638 ZDHHC21 CCDC7
PRELID1P3 RP11-474L11.5 TTC21B MGA LHFPL5 PTPDC1 OTULIN MLANA DIP2C-AS1 NBEA CCDC144BP RP11-9J18.1 ZNF615 KRR1 STAG1 MPV17L ARHGAP10 CHM EXOC8 RP11-213G2.3 AC019070.1 ZC3H12C ADAM20 ZNF548 ANKRD44
